# aminoacyl-trna synthetase multienzyme complex

Organism: Homo sapiens
Source: Harmonizome dataset COMPARTMENTS Text-mining Protein Localization Evidence Scores
Set type: cellular component
Association: protein-cellular component associations from automated text-mining of biomedical literature
Measurement: association by text-mining

A multienzyme complex found in all multicellular eukaryotes composed of eight proteins with aminoacyl-tRNA synthetase activities (abbreviated as: ArgRS, AspRS, GluProRS, GlnRS, IleRS, LeuRS, LysRS, MetRS where RS is the enzyme, preceded by the amino acid it uses as a substrate) as well as three non-synthetase proteins (p43, p38, and p18) with diverse functions. Several of these subunits are known dimers, so the total polypeptide count in the multisynthetase complex is at least fifteen. All of the enzymes in this assembly catalyze the same reaction, the covalent attachment of an amino acid to either the 2'- or 3'-hydroxyl of the 3'-terminal adenosine of tRNA, but using different substrates. (Gene Ontology, GO_0017101)

Genes (39):
EPRS1, KARS1, AIMP1, RARS1, MARS1, RARS2, AARS1, AIMP2, DARS1, MARS2, QARS, EARS2, TARS3, LARS1, IARS1, DARS2, RPL13A, IARS2, HINT1, SYNCRIP, MRPL13, EML1, EEF1A1, VARS1, MITF,
CDK5R1, SNCAIP, EEF1A1P6, SLURP1, ASNS, RPL5, CP, WARS1, USF2, GAPDH, CARS1, UBE2K, UBE2S, CASP7
